Phenotype: Ovarian serous cystadenoma
Species: Homo sapiens
Database: Human Phenotype Ontology gene annotations
Description: A cystic tumor of the ovary, containing thin, clear, yellow serous fluid and varying amounts of solid tissue.
Identifier: HP:0012887
Parent terms: is a Ovarian cyst

Genes with this phenotype in their diseases (4):
- PIK3CA (phosphatidylinositol-4,5-bisphosphate 3-kinase catalytic subunit alpha): Hemihyperplasia-multiple lipomatosis syndrome (ORPHA:276280, occasional)
- PRKAR1A (protein kinase cAMP-dependent type I regulatory subunit alpha): Carney complex (ORPHA:1359, occasional)
- SRY (sex determining region Y): 45,X/46,XY mixed gonadal dysgenesis (ORPHA:1772, occasional)
- PDE11A (phosphodiesterase 11A): Carney complex (ORPHA:1359, occasional)
